Organism: Homo sapiens
Source: Harmonizome dataset GO Molecular Function Annotations 2023
Set type: molecular function
Association: gene-molecular function associations from curated gene annotations
Measurement: association by literature curation

Genes (13):
AGO2, CYFIP1, CYFIP2, DCPS, EIF4E, EIF4E1B, EIF4E2, EIF4E3, GEMIN5, LARP1, NCBP1, NCBP2, NCBP3

Set: RNA 7-methylguanosine cap binding
Interacting selectively and non-covalently with the 7-methylguanosine group added cotranscriptionally to the 5' end of RNA molecules transcribed by polymerase II. (Gene Ontology, GO_0000340)
Link: http://amigo.geneontology.org/amigo/term/GO:0000340
